# retinal disorder

Organism: Homo sapiens
Source: GenCC gene-disease validity submissions

Genes (6):
- HBS1L (HBS1 like translational GTPase): moderate (autosomal recessive, PanelApp Australia) PMID:24288412 PMID:30707697
- SYTL4 (synaptotagmin like 4): limited (x-linked, Ambry Genetics)
- DSCAML1 (DS cell adhesion molecule like 1): limited (autosomal recessive, Ambry Genetics)
- TMED7 (transmembrane p24 trafficking protein 7): limited (autosomal recessive, Ambry Genetics)
- SAG (S-antigen visual arrestin): moderate (autosomal recessive, Ambry Genetics)
- DHX32 (DEAH-box helicase 32 (putative)): limited (autosomal recessive, Ambry Genetics)

Identifier: MONDO:0005283
